Organism: Sus scrofa
Source: Gene Ontology annotations
Aspect: molecular function
Evidence codes: IEA electronic annotation

Genes annotated directly (1):
- CYP4A21 (cytochrome P450 family 4 subfamily A member 21): enables, IEA

GO term: taurochenodeoxycholate 6alpha-hydroxylase activity
Catalysis of the reaction: taurochenodeoxycholate + O2 + reduced [NADPH--hemoprotein reductase] +  = taurohyocholate H+ + H2O + oxidized [NADPH--hemoprotein reductase]. Acts on taurochenodeoxycholate, taurodeoxycholate and less readily on lithocholate and chenodeoxycholate.
Identifier: GO:0033780
Parent terms: is a oxidoreductase activity, acting on paired donors, with incorporation or reduction of molecular oxygen, reduced flavin or flavoprotein as one donor, and incorporation of one atom of oxygen
